Gene set: Pseudohypoaldosteronism type 2E ORPHA:300530
Species: Homo sapiens
Database: Enrichr library Orphanet Augmented 2021
Set type: genes associated with a disease
Resource: http://www.orphadata.org/

Genes (101):
AGFG1, AHCTF1, ARFGEF1, ARID2, BCLAF1, BIRC6, CDK8, CEP120, CHD1, CHUK, CSDE1, CUL2, CUL3, DHX36, DICER1, DIS3, DNAJC13, DNAJC21, EPC2, FBXO11, GSK3B, GUF1, HECTD1, HNRNPU, ICE1,
KDM3B, KIF5B, KPNA4, LTN1, MAP2K4, MED13, MED23, MIB1, MIER3, MIOS, MTREX, NUFIP2, NUP153, OPA1, OTUD4, PBRM1, PDS5A, PHF3, PIK3C2A, PIK3CA, PIKFYVE, POLR2B, PPM1B, PPP2R5E, PPP4R2,
PPP4R3A, PSME4, PUM2, QSER1, RAD21, RALGAPB, RANBP2, RASA1, RB1CC1, RBAK, RBM27, RFX7, RIF1, SCAF8, SENP6, SETD2, SF3B1, SIRT1, SLK, SMARCA5, SMARCAD1, SMC3, SOCS4, SOS1, SOS2,
SP3, SPAST, STAG1, STAG2, STRN, SYNCRIP, TNKS2, TOP2B, TOPBP1, TRAPPC8, TRIP12, UBE3A, UBR3, UBR5, USP24, USP25, USP34, USP7, USP9X, VPS13A, VPS54, WAPL, XPO4, YTHDC2, ZMYM2,
ZNF770
